Disease: Fibrillary Astrocytoma
Species: Homo sapiens
Database: DisGeNET, all sources
UMLS: C0334582
Class: Neoplastic Process

Score 0.3 or more (26):
- IDH2 (isocitrate dehydrogenase (NADP(+)) 2)
- BRAF (B-Raf proto-oncogene, serine/threonine kinase)
- ACVR1 (activin A receptor type 1)
- AR (androgen receptor)
- ESR1 (estrogen receptor 1)
- ESR2 (estrogen receptor 2)
- FGFR1 (fibroblast growth factor receptor 1)
- HGF (hepatocyte growth factor)
- HIF1A (hypoxia inducible factor 1 subunit alpha)
- KRAS (KRas proto-oncogene, GTPase)
- MET (MET proto-oncogene, receptor tyrosine kinase)
- MMP3 (matrix metallopeptidase 3)
- MMP9 (matrix metallopeptidase 9)
- NF1 (neurofibromin 1)
- NOTCH1 (notch receptor 1)
- NOTCH2 (notch receptor 2)
- NTRK2 (neurotrophic receptor tyrosine kinase 2)
- PTPN11 (protein tyrosine phosphatase non-receptor type 11)
- NCOA3 (nuclear receptor coactivator 3)
- LATS1 (large tumor suppressor kinase 1)
- NDRG1 (N-myc downstream regulated 1)
- DLL3 (delta like canonical Notch ligand 3)
- HEY1 (hes related family bHLH transcription factor with YRPW motif 1)
- HEY2 (hes related family bHLH transcription factor with YRPW motif 2)
- LATS2 (large tumor suppressor kinase 2)
- KIAA1549 (KIAA1549)

Score 0.1 to 0.3 (1):
- TP53 (tumor protein p53)

Score below 0.1, mostly text-mined (5):
BCL2, BAX, IDH1, KDR, LOC110806263
